# ZNF282 (zinc finger protein 282)

Organism: Homo sapiens
Source: ChEA3 tissue library, retina
Content: genes co-expressed with the factor in samples of this tissue

Co-expressed genes (300):
NELFB, RITA1, RABL6, ACAD9, MAF1, HSF1, DDX54, THAP4, FBXW5, RCC1L, COMMD5, PTGES2, FPGS, POLD2, HGH1, TBC1D9B, MRPS24, NTMT1, SCRIB, EEF1D, RPUSD1, LRRC14, ZNF408, MRPS2, SLC52A2,
APRT, BRAT1, TPRA1, AGPAT2, FASTK, MAP3K11, MEPCE, RPS2, TMUB1, GPX1, TRAF7, BRMS1, MRPL2, SHARPIN, SNAP47, TMEM250, GFUS, INTS1, TBL3, DNAAF5, WDR46, AXIN1, MED22, PPP1R16A, POLRMT,
APEH, CENPB, PPP1CA, CORO1B, NOC4L, UBXN1, MDH2, GALE, GTF3C5, ABCB8, RPL8, AGAP3, MRPL12, RPP25L, UQCRC1, PEX10, RPL35, ZNRD2, NR1H3, DYNC2I2, GLI4, MAP2K2, COA4, PYCR3, PHB2,
EXOSC4, AP5Z1, NUDT22, TIGD5, C1orf159, MPG, NUBP2, MTX1, RPL18A, ADRM1, MRPS12, PRELID1, ABHD17A, AMDHD2, OGFOD2, ZNF205, CYC1, SIRT6, IFRD2, BOP1, ARF5, GFER, MIGA2, KIAA2013, CSNK1G2,
ASL, SCYL1, ARRDC1, MROH6, ST6GALNAC4, FDX2, TSSC4, MRPL37, MAEA, TSR3, FASTKD4, NSMF, NOB1, DHX37, ADCK5, RFXANK, AP5B1, NADK, MRPL28, RPS2P5, CTU2, PACSIN3, PHRF1, GRK6, METTL26,
PES1, TEAD4, DNAJB12, NAXE, MCRIP2, OGFR, ZNF668, RP11-680G24.4, CIAO3, PTDSS2, RPS6KA4, EXOC3, MRPL4, TRABD, RNF123, NOL6, IPO4, SLC35B2, UROD, GMPPB, GNB2, GALK1, ATAD3A, TSPAN4, RPS28,
RPLP1, ESRRA, CPTP, SLC25A39, PHB1, ZGPAT, KRABD3, TRIP6, RBM42, POR, NMRAL1, RGS19, WDR18, TARBP2, ZNF593, TSSK6, YDJC, SLC2A4RG, RAB40C, PRDX5, SPATA2L, JOSD2, PPAN, SNAPC2, PIM3,
UNC93B1, EPHB4, TWF2, ABCF2, RPS6KB2, DECR2, SND1, ENDOG, YIF1B, LRFN4, IMP4, LRWD1, FAM174C, UNC45A, INTS11, PIGQ, LARS2, LAMTOR2, TMEM161A, BCAT2, NTHL1, TLCD1, CYREN, RNASE10, C19orf48P,
ZNHIT2, TRIM11, HRAS, ALKBH4, SEC13, ICAM3, SLC39A1, RNH1, SLC33A2, THAP3, GRHPR, ADCK2, TMEM223, FIBP, MRPL36, SKIC2, YIF1A, GRWD1, ECI1, HSPBP1, TMEM187, DGKQ, NOC2L, TALDO1, DBNL,
RIC8A, UBL4A, CCDC61, TUBGCP2, HMG20B, PLEKHF1, CLUH, HPS6, MCRS1, NCLN, TAF6, DNPEP, ATG2A, TSPO, SIPA1, BORCS8-MEF2B, ZBTB17, MRM1, POLR2E, MVB12A, GIPC1, EIF3B, ZC3H3, TNIP2, KATNB1,
HGS, NUDT18, SLC2A8, NAIF1, INTS5, TMEM115, PUSL1, TIMM13, CCDC102A, NOSIP, ACADS, GRK2, PKN3, MBD3, EEF2, EIF3G, JMJD4, RP11-977G19.10, PNPLA6, MRPL23, TYSND1, TADA3, SAC3D1, NPM3, ADISSP,
PRR7, TP53I13, LYPLA2, ASB6, RPL13, MRPL38, TEN1, CISD3, ABHD16B, RNPEPL1, TUFM, CHMP1A, DDX41, POLR2J, TELO2, SLC25A10, ELOB, TST, MAPKAPK3, C8orf82, MOGS, PARP3, TTLL12, TSPAN17, ECHS1
